Disease: Nonketotic Hyperglycinemia
Species: Homo sapiens
Database: DisGeNET, all sources
UMLS: C0751748
Class: Disease or Syndrome

Score 0.3 or more (3):
GLDC, AMT, GCSH

Score 0.1 to 0.3 (4):
SLC6A9, GLRX5, IRF6, GLYCTK

Score below 0.1, mostly text-mined (14):
- OCA2 (OCA2 melanosomal transmembrane protein)
- LIAS (lipoic acid synthetase)
- GCLC (glutamate-cysteine ligase catalytic subunit)
- UGCG (UDP-glucose ceramide glucosyltransferase)
- CD19 (CD19 molecule)
- MGAT1 (alpha-1,3-mannosyl-glycoprotein 2-beta-N-acetylglucosaminyltransferase)
- MAPK3 (mitogen-activated protein kinase 3)
- MAPK8 (mitogen-activated protein kinase 8)
- PTPRC (protein tyrosine phosphatase receptor type C)
- SURF1 (SURF1 cytochrome c oxidase assembly factor)
- B3GAT1 (beta-1,3-glucuronyltransferase 1)
- LIPT1 (lipoyltransferase 1)
- BOLA3 (bolA family member 3)
- PSS (Potocki-Shaffer syndrome)
